resistance to chemicals: decreased (terbinafine)
Nakaseomyces glabratus CBS 138, Candida Genome Database phenotype annotations

Parent terms: is a resistance to chemicals: decreased

Genes whose perturbation gives this phenotype (1):
- ERG1 (squalene monooxygenase): unspecified, haploid, classical genetics PMID:15215098
